# cinnamaldehyde

Organism: Homo sapiens
Source: DSigDB
Evidence: ChEMBL activity

Targets (1):
- ALDH1A1 (aldehyde dehydrogenase 1 family member A1): Potency 12589.3 nM; Potency 2511.9 nM
